Gene set: Top 500 up genes for SARS-CoV-2 infection in Rhesus macaques at Group 1 dose in Bronchoalveolar Lavage at 1 DPI from GSE156701
Species: Homo sapiens
Database: Enrichr library COVID-19 Related Gene Sets 2021
Study: GSE156701
Set type: gene sets from coronavirus studies: infection signatures, host interactors and screen hits
Resource: https://maayanlab.cloud/covid19/

Genes (462):
A4GALT, ABHD6, ABI1, ABTB2, ACSL3, ACSS2, ACVR1, ADAM9, ADARB2, ADPGK, ADRA2A, AHNAK, AK4, ALDH1A2, ALDH1L1, ANKFY1, ANXA3, APOBEC3A, APOL2, AQP9, ARCN1, ARHGEF10L, ARHGEF3, ARMC8, ARMCX1,
ASB4, ASS1, ATP13A1, ATP2C1, AVIL, AZI2, B3GNT2, BAIAP2, BAK1, BLOC1S3, BMAL2, BMPR2, BPIFA1, C3, C5AR1, CADPS2, CANT1, CAPN2, CBLN3, CCDC142, CD163, CD86, CDC42EP2, CDC42SE1, CDH6,
CDK17, CDK18, CDK5RAP1, CDKN1A, CDYL2, CH25H, CHRNA3, CHTF8, CITED2, CLCA1, CLCA2, CLCN6, CLEC16A, CLPTM1, CLUL1, CMPK2, CNPPD1, COCH, COL20A1, COL3A1, COL9A3, COPA, CPM, CREB3L1, CSF2RB,
CSF3R, CTNNB1, CTPS1, CUL1, CWF19L1, CXCL10, CXCL14, CYBRD1, CYFIP1, CYP2S1, DCAF12, DCAKD, DDX3X, DDX60, DENND5A, DES, DHRS9, DHX34, DHX58, DPYD, DR1, DRAM1, DUSP3, DUSP6, DYM,
DYSF, EDNRB, EGFL7, EIF2AK2, ELMO2, ELP3, ENDOD1, EPB41L3, EPDR1, EPHB2, EPSTI1, ERGIC1, EXD2, EXT1, F13A1, FANCI, FBXO10, FBXO40, FCGR2B, FCN1, FECH, FH, FLT3, FLVCR2, FNDC5,
FOXK1, FOXRED2, FPR3, G6PD, GABRR3, GAN, GANC, GDAP1, GEMIN4, GFPT2, GFRA3, GJB1, GJB2, GNA12, GNB4, GNS, GOLPH3, GPC4, GPR141, GPR63, GPRIN2, GRN, GSN, HAVCR2, HEATR5A,
HECTD3, HERC5, HERC6, HIPK3, HIRA, HMGA1, HMOX1, HPSE, HSD3B7, HSH2D, ICOSLG, IFI44, IFI44L, IFIH1, IFIT1, IFIT1B, IFIT2, IFIT3, IFIT5, IGFBP4, IL13RA1, IL1RAP, IL1RN, IL6, IRAK1,
IRF7, ISG15, ITGA5, ITLN1, KCNA3, KCNG1, KCNJ1, KCNMB2, KCNQ1, KDM8, KEAP1, KLHL13, KLHL26, KYNU, LDLRAD3, LGALS3BP, LHFPL2, LILRA1, LILRB1, LIMK1, LIMK2, LMBR1, LMF2, LONRF1, LPCAT3,
LRCH3, LRRC3, LRRC59, MAFB, MAPK1IP1L, MAPK6, MARCKSL1, MARK3, MAST1, MAT2A, MBOAT1, MCMBP, MED17, MEFV, MEGF11, MEGF9, MFSD1, MFSD12, MGAT2, MN1, MOV10, MPEG1, MSRB1, MSTO1, MT2A,
MTM1, MTMR14, MTMR4, MTPAP, MUC2, MVB12B, MX1, MX2, MYADM, MYD88, MYEOV, MYO1E, NADK, NAGLU, NCAM1, NCKIPSD, NCOA4, NCSTN, NDNF, NEDD1, NFAM1, NFKB1, NHLRC3, NHSL1, NIPA2,
NKX2-8, NLRP3, NPC1, NQO1, NR2E1, NSUN4, NUAK2, OAS1, OAS2, OAS3, OLFM1, OR1K1, OSGIN1, OSR2, OTUD1, PAGE2B, PAQR8, PARP10, PARP9, PCDH20, PCDHGA3, PCDHGB5, PCMTD2, PCSK6, PDE8B,
PELO, PFKL, PGAM1, PHLPP2, PIK3R4, PKP2, PLA2G4C, PML, PNPT1, PPFIBP2, PREP, PRKCD, PRNP, PSAT1, PSEN1, PSME4, PTGIR, PTPN9, QRICH1, RAB35, RADIL, RALGDS, REC8, RGL1, RHOU,
RIGI, RIN2, RIN3, RIPK3, RLBP1, RNASE3, RNF185, RNF19B, RNF26, RP2, RPS15A, RSAD2, SAMD4A, SAMHD1, SCAMP4, SCARB1, SCD5, SCIN, SEC23IP, SEC24B, SEC24D, SEC61A1, SEMA3B, SEMA4A, SERHL2,
SERPINE1, SGPL1, SH3BP2, SHISA2, SIGLEC14, SIPA1L1, SLA2, SLC11A2, SLC15A4, SLC16A1, SLC16A12, SLC17A5, SLC25A23, SLC25A25, SLC25A32, SLC2A6, SLC2A7, SLC35F5, SLC39A13, SLC39A6, SLC39A8, SLC40A1, SLC43A2, SLC46A2, SLC47A1,
SLC5A7, SLC6A4, SLFN13, SLFN5, SMU1, SNTB1, SNX27, SOAT1, SP2, SPHK2, SRC, SREBF1, SRGAP2, SRXN1, SS18, SSBP2, ST3GAL4, STARD4, STARD8, STAT1, STAT2, STK3, STT3B, SYN3, TAPBP,
TAS1R1, TBC1D24, TCN2, TDRD7, TEX261, TFPI2, TGFBI, TGM2, THBD, THBS1, THEMIS2, THY1, TICAM1, TIE1, TINAGL1, TIPE3, TLR1, TM6SF2, TMBIM1, TMEM116, TMEM117, TMEM123, TMEM127, TMEM184B, TMEM185B,
TMEM213, TMEM255A, TMEM62, TMEM86A, TMT1A, TNFRSF11A, TNFRSF1A, TNFRSF1B, TNFRSF21, TNS3, TOP3A, TOP3B, TOR1B, TOR3A, TRAF6, TRAIP, TRIB3, TRIM16L, TRIM22, TRIM5, TRIM6, TRIM72, TRPC4AP, TRPC6, TSKU,
TTC7A, TTI1, TWIST2, TXNDC5, TXNRD1, UBAP1, UBE2J1, UBE2Q2, UBQLN2, UBQLN3, UBQLNL, UCHL1, UNC93B1, UPK3B, UPRT, USP18, UTP15, VAT1, VCPIP1, VSIG2, WDFY1, WNT5A, WSB1, YTHDF3, ZBTB46,
ZFP36, ZFP36L1, ZKSCAN7, ZNF107, ZNF274, ZNF354C, ZNF417, ZNF426, ZNF429, ZNF586, ZNF846, ZSCAN32
